Organism: Xenopus laevis
Source: Gene Ontology annotations
Aspect: cellular component
Evidence codes: IEA electronic annotation; ISS sequence or structural similarity

Genes annotated directly: part of, IEA (6):
ash2l.L, ash2l.S, chd8.L, chd8.S, mcrs1.L, mcrs1.S

Genes annotated directly: part of, ISS (7):
pelp1.L, prpf31.S, ring1.L, ring1.S, ruvbl1.S, ruvbl2.L, taf6.L

GO term: MLL1 complex
A protein complex that can methylate lysine-4 of histone H3. MLL1/MLL is the catalytic methyltransferase subunit, and the complex also contains the core components ASH2L, HCFC1/HCF1 WDR5 and RBBP5.
Identifier: GO:0071339
Parent terms: is a MLL1/2 complex
